# positive regulation of immunoglobulin production

Organism: Bos taurus
Source: Gene Ontology annotations
Aspect: biological process
Evidence codes: IBA biological aspect of ancestor; IEA electronic annotation; ISS sequence or structural similarity

Any process that activates or increases the frequency, rate, or extent of immunoglobulin production.

Genes annotated directly (8):
- IL13 (interleukin 13): involved in, IBA
- IL21 (interleukin 21): involved in, IEA; ISS
- MZB1 (marginal zone B and B1 cell specific protein): involved in, ISS; IBA
- PHB1 (prohibitin 1): involved in, ISS
- PHB2 (prohibitin 2): involved in, ISS
- SASH3 (SAM and SH3 domain containing 3): involved in, IBA
- TLR9 (toll like receptor 9): involved in, IEA; ISS
- XBP1 (X-box binding protein 1): involved in, ISS

Genes annotated directly: involved in, IEA (5):
EPHB2, GALNT2, IL6, IL5, PTPRC

Further genes annotated to more specific terms (13):
- HMCES (5-hydroxymethylcytosine binding, ES cell specific)
- IL4 (interleukin 4)
- KMT5B (lysine methyltransferase 5B)
- KMT5C (lysine methyltransferase 5C)
- MAD2L2 (mitotic arrest deficient 2 like 2)
- MSH2 (mutS homolog 2)
- PMS2 (PMS1 homolog 2, mismatch repair system component)
- RIF1 (replication timing regulatory factor 1)
- SHLD1 (shieldin complex subunit 1)
- TFRC (transferrin receptor)
- TGFB1 (transforming growth factor beta 1)
- TNFSF13 (TNF superfamily member 13)
- TP53BP1 (tumor protein p53 binding protein 1)

Identifier: GO:0002639
Synonyms: up regulation of immunoglobulin production; up-regulation of immunoglobulin production; upregulation of immunoglobulin production
Parent terms: is a regulation of immunoglobulin production; is a positive regulation of production of molecular mediator of immune response
Regulates: positively regulates immunoglobulin production
Child terms with annotated genes: positive regulation of isotype switching (13)
